Human adenovirus 43 fiber protein (pIV) (gene: L5)
Homo sapiens, Enrichr library Virus-Host PPI P-HIPSTer 2020

Set type: human proteins that interact, or are predicted to interact, with a virus or viral protein
Resource: http://phipster.org/

Genes (60):
PFAS, ASB12, RB1, FN1, ICOSLG, ANK2, ANKK1, CD8A, CXADR, ANKRD13C, SMAD3, ANKRD16, BARD1, ANKRD66, CLMP, ANKRD60, SRPK2, ATM, FASLG, CSNK2A1, RBL1, STAT1, RBL2, IGSF8, LILRB1,
DTX3, BCAN, CD4, BTNL2, TANC2, ILK, KIDINS220, ANKRD44, B2M, STAT3, DIAPH1, VTCN1, CTNNB1, ANKRD28, TNKS2, NFKB1, HAPLN4, ANKRD52, ANKRD55, VSIG8, TRIM28, VSIG4, ANK1, UBC, NOTCH1,
VCAM1, ANK3, ANKRD49, SRC, CDKN2A, BAG3, GRB2, BRCA1, TNKS, CTTNBP2
